Organism: Homo sapiens
Source: Harmonizome dataset Pathway Commons Protein-Protein Interactions
Set type: interacting protein
Association: protein-protein associations from low-throughput or high-throughput protein-protein interaction data
Measurement: association by data aggregation

Genes (6):
- PDIA2 (protein disulfide isomerase family A member 2)
- SSTR5 (somatostatin receptor 5)
- SSTR2 (somatostatin receptor 2)
- SSTR4 (somatostatin receptor 4)
- SSTR3 (somatostatin receptor 3)
- SSTR1 (somatostatin receptor 1)

Set: SST
somatostatin. The hormone somatostatin has active 14 aa and 28 aa forms that are produced by alternate cleavage of the single preproprotein encoded by this gene. Somatostatin is expressed throughout the body and inhibits the release of numerous secondary hormones by binding to high-affinity G-protein-coupled somatostatin receptors. This hormone is an important regulator of the endocrine system through its interactions with pituitary growth hormone, thyroid stimulating hormone, and most hormones of the gastrointestinal tract. Somatostatin also affects rates of neurotransmission in the central nervous system and proliferation of both normal and tumorigenic cells. [provided by RefSeq, Jul 2008] (NCBI Entrez Gene Database, 6750)
Link: http://www.ncbi.nlm.nih.gov/gene/6750
